Organism: Canis lupus familiaris
Source: Gene Ontology annotations
Aspect: biological process
Evidence codes: IEA electronic annotation

Genes annotated directly (1):
- DUOX1 (dual oxidase 1): involved in, IEA

GO term: hydrogen peroxide biosynthetic process
The chemical reactions and pathways resulting in the formation of hydrogen peroxide (H2O2), a potentially harmful byproduct of aerobic cellular respiration which can cause damage to DNA.
Identifier: GO:0050665
Synonyms: H2O2 biosynthetic process; hydrogen peroxide anabolism; hydrogen peroxide biosynthesis; hydrogen peroxide formation; hydrogen peroxide generation; hydrogen peroxide synthesis
Parent terms: is a hydrogen peroxide metabolic process; is a reactive oxygen species biosynthetic process
